Relations of Homo sapiens IFT70A in curated interaction databases, through Pathway Commons

IFT70A interacts with ANKRD55 (IntAct/BioGRID) [PMID 26186194, 28514442, 33961781]; ARL13B (IntAct/BioGRID) [PMID 26186194, 28514442, 33961781]; BICD1 (BioGRID) [PMID 28718761]; CLTCL1 (IntAct/BioGRID) [PMID 28514442, 33961781]; CLUAP1 (IntAct/BioGRID) [PMID 27173435, 28514442, 29615496, 33961781]; CT45A5 (BioGRID) [PMID 33961781]; DGKE (IntAct/BioGRID) [PMID 27173435]; DNAJC7 (BioGRID) [PMID 33957083]; EEF1D (IntAct) [PMID 20195357]; FGF8 (IntAct/BioGRID) [PMID 28514442, 33961781]; IFT172 (IntAct/BioGRID) [PMID 27173435, 28514442, 33961781]; IFT20 (IntAct/BioGRID) [PMID 27173435, 28514442, 33961781]; IFT22 (IntAct/BioGRID) [PMID 27173435, 28514442, 33961781]; IFT25 (IntAct/BioGRID) [PMID 27173435, 35271311]; IFT27 (IntAct/BioGRID) [PMID 27173435, 28514442, 33961781]; IFT46 (IntAct/BioGRID) [PMID 27173435, 28514442, 33961781]; IFT52 (IntAct/BioGRID) [PMID 27173435, 28514442, 33961781]; IFT56 (IntAct/BioGRID) [PMID 27173435, 28514442, 33961781]; IFT57 (IntAct/BioGRID) [PMID 26186194, 27173435, 28514442, 33961781]; IFT70B (IntAct/BioGRID) [PMID 27173435, 33961781]; IFT74 (IntAct/BioGRID) [PMID 27173435, 28514442, 33961781]; IFT80 (IntAct/BioGRID) [PMID 27173435, 28514442, 33961781]; IFT81 (IntAct/BioGRID) [PMID 27173435, 28514442, 33961781]; IFT88 (IntAct/BioGRID) [PMID 27173435, 28514442, 33961781]; JPH1 (IntAct/BioGRID) [PMID 28514442, 33961781].
IFT70A interacts with KATNIP (IntAct) [PMID 26714646]; LCA5 (IntAct/BioGRID) [PMID 26638075]; NIN (BioGRID) [PMID 28718761]; RECQL4 (BioGRID) [PMID 29229926]; SERPINB2 (IntAct/BioGRID) [PMID 28514442, 33961781]; TFPI2 (BioGRID) [PMID 33961781]; TRAF3IP1 (IntAct/BioGRID) [PMID 27173435, 28514442, 33961781]; UBXN10 (BioGRID) [PMID 26389662]; ZC2HC1C (BioGRID) [PMID 33961781]; ZUP1 (BioGRID) [PMID 29576527].